Organism: Mus musculus
Source: miEAA, GO Annotations indirect mature

microRNAs (7):
- mmu-miR-1964-5p
- mmu-miR-3098-3p
- mmu-miR-324-3p
- mmu-miR-425-5p
- mmu-miR-683
- mmu-miR-741-3p
- mmu-miR-9-5p

microRNA set: adult feeding behavior (GO:0008343)
